microRNA set: MAPK14
Species: Homo sapiens
Database: miEAA, TransmiR Transcription factors precursor

microRNAs (4):
hsa-mir-17, hsa-mir-18a, hsa-mir-19a, hsa-mir-20a
